Organism: Mus musculus (genes given as human orthologs)
Source: Harmonizome dataset MPO Gene-Phenotype Associations
Set type: phenotype
Association: gene-phenotype associations from phenotyping studies of knockout mice
Measurement: association by various assays depending on phenotype

Genes (22):
ADM, IGF2BP1, LLGL2, FOS, PGF, CBS, FBXW8, GJB5, GRB10, SSR3, CELF1, MEG3, PTP4A2, AKT1, PLK2, MEST, IGF2, ALKBH1, UTF1, RAF1, RTL1, PON3

Gene set: decreased placenta weight
reduction in the weight of the organ of metabolic interchange between fetus and mother (Mammalian Phenotype Ontology, MP_0004921)
Link: http://www.informatics.jax.org/searches/Phat.cgi?id=MP:0004921
